Disease: pontocerebellar hypoplasia type 5
Species: Mus musculus
Database: Alliance of Genome Resources disease annotations
Description: A pontocerebellar hypoplasia that is characterized by severe olivopontocerebellar hypoplasia and degeneration leading to early lethality, has material basis in autosomal recessive inheritance of mutation in the TSEN54 gene.
Identifier: DOID:0060274
Synonyms: fetal-onset olivopontocerebellar hypoplasia; PCH5
Parent terms: is a pontocerebellar hypoplasia
Evidence codes: IEA electronic annotation

Associated genes (1):
- Tsen54 (tRNA splicing endonuclease subunit 54): implicated via orthology, IEA based on TSEN54 (Hsa)
